Organism: Homo sapiens
Source: Harmonizome dataset Heiser et al., PNAS, 2011 Cell Line Gene Expression Profiles (part 1 of 2)
Set type: cell line
Association: gene-cell line associations by differential expression of gene across cell lines
Measurement: gene expression by microarray

High expression (1316):
CITED1, NAT9, B4GALNT2, KLK2, KLK3, GP2, RSAD1, CCL22, TTYH2, PRKG1, GPRC5D, NEUROD2, FCGR3A, HOXB7, HOXB5, ITIH2, INTS2, RNF133, TOMM70, NUDT9, FDXR, LIPC, PTPRT, CDK7, CYP4F8,
SLC38A12, HOXB6, CYP4Z1, NR4A1, GABRB3, NFXL1, LIMCH1, GPRC5C, EXOC8, APEX2, GGA3, MRPL58, EDARADD, RAB4A, SCCPDH, NVL, SNF8, ASCC3, SERINC5, IER5, ZSWIM3, NOP53, GMNN, LYPLAL1, TLCD1,
ARV1, SLC39A1, APOBEC3H, TMEM97, E2F5, ATP5MC1, EGR1, RPA4, KLRG2, RPL38, ADCY2, DEGS1, ZNF678, CHD1L, USP3, IMMP2L, HOXB3, MRPL27, F7, FOS, GDPD1, SUMO2, SPATA20, SESN1, WEE1,
PSEN2, PLK2, PPP1R9B, ATP5PD, TNNT2, ADSS2, RIOK2, PARP1, SCLY, ZFYVE16, COG2, ANKRD40, TARS3, FBXO28, MRPS7, EEF1A1, EPHA1, FLAD1, FXYD3, TFB1M, FOSB, CNIH4, PFKFB1, COX7C, CCDC112,
DNAH5, CADPS2, CARD14, ACBD3, TBCE, MIF4GD, RPL30, RPS6KB1, ZMPSTE24, CALCOCO2, OMA1, JPT1, UBE2Z, CEACAM5, MSH3, OR2M5, PCF11, EPRS1, MCUB, PEX7, TNFRSF10C, SLC25A18, DPP10, ERO1B, OR6W1P,
XYLT2, RPL6, RPS13, MRPS30, GNPAT, TTC13, TENT2, ACOXL, INTS3, ADAM20, PWWP3B, RPS23, CLYBL, NT5C, BPNT1, ACACB, AGGF1, KMO, ICOS, MUC5B, PIP, MORC3, PRKAB2, PCMTD1, TSNAX,
PGBD2, FBXO22, EGLN1, PRRC1, EDEM3, LRRC59, CALML5, CTSO, EIF3E, POLB, HEATR6, KLF4, CDC42BPA, LYSMD1, SLC25A19, RABGGTB, MYEOV, EIF4EBP3, ARMC7, ZC3HAV1, JUNB, GRB2, HOXB2, AQP3, HOXB4,
SAP30BP, ACADSB, SCGB1A1, RECQL5, ADGRG7, SCAMP1, H2BC5, IARS2, ATG16L1, RAB3GAP2, RPL23A, MRPL44, GFUS, TMEM135, BLZF1, TAOK1, PHB1, KIF9, IER2, OR9A2, CDC42SE1, MSH4, CTSK, FBXL6, COMMD10,
USP32, STXBP5, HES1, JMJD4, RRS1, RFTN1, PNKD, BRIP1, PHLDA2, NUP85, RND1, TDRD1, TSEN54, RPS27, ERCC8, TUFT1, RPL9, ZNF124, ST3GAL1, HOXB9, RPS25, SMYD3, GOLGA5, PMVK, OVCH1,
NEK8, NEURL2, SPTLC2, ACP6, ONECUT2, NLE1, ASB17, SNX27, ROBO1, HSPA8, SLC12A6, JUN, VAV3, IFT20, LRGUK, PLPP6, RGS16, APPBP2, PABPC3, OLFML1, ZFAND1, CRTC2, ZYG11A, FEM1C, WNT5A,
TMEM165, TMEM69, OR56B4, ZNF691, BDKRB2, SDC1, TUBD1, IDI1, LLGL2, WDR41, SLC60A2, RARS1, GUF1, IFNG, SLC17A5, CACNB4, PEX11B, HACL2, EPN3, UFC1, SEC11C, TFF1, RHPN1, JTB, CCNG2,
TARBP1, SIL1, UCHL5, DELE1, PGGT1B, GSPT2, MPV17L, TOB1, NTHL1, ODF2L, ARF1, PPM1D, MIA3, KCNK1, MAPK9, TMEM94, NEK5, INTS6L, CHD1, YTHDF3, KCTD2, MBTD1, SERHL, FDPS, EPHX2,
LIG3, HSPA6, DYDC1, SLC44A5, ZNF652, MTFR1, DCC, LMCD1, SRFBP1, CASKIN2, CSNK1G3, ZNF485, CEACAM6, SEC31A, ITGB6, SEC24A, RPL10A, PRNT, GRIK2, ADCK2, GGPS1, SAR1B, TBC1D8, LIN9, LNPEP,
ZNF239, SMAD1, LIPE, GDPD2, EEF2, INSR, NTSR1, PABPC4, DNAH7, MEIS1, HNMT, SLC35D1, XPNPEP3, ETV3, MDM4, TMOD4, PDE8B, UTP3, TRAF4, DPAGT1, OTUB2, TMEM81, HINT1, NFASC, AP3B1,
TAF7L, MFSD8, KYAT3, ZCCHC9, COPS2, CAMLG, OR4A15, RPL13A, YPEL2, TOMM20, ADAR, GPR27, SLC12A2, THAP2, GIPR, CTH, SPATA8, CNNM1, UGDH, TFB2M, GRSF1, TMEM63A, FLVCR1, CATSPER3, GDF15,
EPC1, SLC30A5, CAPN8, RAB2A, KRTCAP2, ARID4B, INTS8, ANKMY1, LEO1, CDR2L, STYX, OR10X1, RAB27B, TARS2, TAS2R5, WSB1, ARL6IP5, ENOSF1, WDR55, TRIM4, PHF12, ALKBH7, TSSK1B, RPL10, USO1,
HSH2D, OR13J1, GCNT1, TOB2, LRP11, RGS10, IFNGR1, RFESD, ADAM10, LST1, STAM2, MAP7, SLC19A2, PANK1, RASAL1, FASTKD2, OSBP2, ZCCHC2, PSMD5, SQLE, TTLL6, RWDD2A, WASL, TRIAP1, PRKN,
PLLP, RPS20, RPUSD4, POGZ, HIBCH, BOLA1, ETFDH, BCAS3, HARS2, ATP8B1, RO60, HNF4G, DLD, GFM2, CGREF1, YTHDC2, CCDC117, BPGM, SERPINA1, S100A14, OR52M1, FBXL17, SP110, S100P, NME5,
EEF1D, OR8U1, SIAE, HMGCS2, CCDC47, ZNF692, QARS, GCNA, APCDD1, RPL3, CHN2, APC, LETMD1, LIAS, CDKN1A, PITPNC1, NUDT8, LBP, NCBP2L, IPO7, RPL10L, CD164, PSPN, NR4A2, RPS2,
PUS3, ITPKB, RRM2B, ASH1L, PPFIBP2, PHOSPHO1, SLC22A5, NME1, HK2, IRF2BP2, WIPI1, ARID5A, RHOV, DSP, EXOC6, MRPL9, AFF4, SMAD5, FAM234B, TP53INP1, MMACHC, NHERF1, ABCC11, ZBTB11, MED23,
SUCLG2, GHR, ZNF589, NSUN4, SLC35B1, TPD52, RINT1, SLC16A5, SLC33A2, ZNF254, CHMP2B, NOSTRIN, COLEC10, TMEM87A, PTK6, FOXP1, MRPL55, UBE2Q1, OR52K1, TLR10, SPRR3, RPS12, CCDC125, TMF1, SLC30A9,
TMEM68, IMPDH2, ARFGEF1, SPG11, ELP2, ISG20, EIF3A, MCL1, VPS13B, SEC23IP, RFK, VPS72, SETDB1, DNAI3, NHS, PLEKHF2, RPS11, PTPRN2, MC5R, IMPACT, THG1L, TM2D1, RSL1D1, GLT6D1, SLC39A6,
MRPS33, IL26, FGL1, TAF5L, LRPPRC, SLC25A16, KCTD3, RPL9P7, SAFB, RDH13, UBE2B, NLK, TRIP11, MSMB, GAL3ST2, MIDN, CLIC3, TRPV6, LMBRD1, ABCB7, SFXN4, TMC6, MTA3, CAPN13, MRPL32,
MTDH, SEPHS2, GM2A, OR2AE1, PEX13, ZNF91, CEACAM7, GOLPH3L, SOX4, ZNF365, FMOD, CCNT1, HNRNPA1, RORC, SSBP1, TMEM67, PADI1, RIPK2, IFIH1, EME1, LYSMD3, GNB3, SDCBP, H2BC18, GALNT3,
WNT3A, AFF3, PIK3R3, RNASET2, SULT1C2, SFPQ, FBXO4, PCCA, MTR, RASD1, RFX5, RCHY1, RPL24, FGB, MATN3, OR1D4, ADAMTS17, CA8, RNF135, ATIC, PTPRM, DCP2, SAT1, RNF130, TRIB1,
MACROH2A1, WDR75, EML5, ATP5F1D, WNK2, CCNH, RPLP0, RPL12, PAPOLA, DNAH14, SUPT4H1, PDK1, UNC13B, HIGD2A, BCL9, SPRY4, DYNC2I1, MGAT4A, HSPA4, SEC24B, BTG2, ZNF800, KLF2, RPL34, CRAT,
TMEM62, CLK2, MANBA, RACK1, ATOX1, RPS15A, MYO15B, DNAJA3, KCNA5, APH1A, RHOT1, ROBO2, MIGA1, COPB1, MUC2, EFNA1, CCL27, CORO2A, ANGEL2, CYP4F12, DLGAP1, PDK2, OR8D2, CNOT4, HMGCR,
LNPK, TRIM21, RPS21, COX6C, GDI2, P2RY14, FUT9, TRIM46, DMXL1, MOS, SLC27A2, LENG9, CANX, TRIM11, REPIN1, RPL27A, TMEM86A, ALG6, GALNT7, ATP6V1H, TLE6, DEFA6, GUK1, BTF3, RB1CC1,
ATP6V0E1, WDR20, PICK1, SLC6A11, DLG2, FMO9P, TFF3, LAD1, EIF3D, UQCRQ, RPS27L, OVOL1, GPR34, ZNF786, SAMD7, ADAMTS15, GIT1, IKBKB, BPNT2, HNRNPU, RPL18A, ZAR1, SOCS6, TEKT1, ILF2,
WDR36, ATP13A5, RPS14, CPLX4, SMPDL3A, ADAM15, CRISP1, DDX46, QSOX1, TIGD1, DDX17, ZNF581, ZMAT1, OTUD7B, MAL2, RIGI, BRWD1, SRP72, DLX4, ATP6V0A4, ACY1, DYNLT5, PABPC1, LAPTM4A, CHD7,
SLC30A3, PGM3, TAS2R50, PPFIA3, STOM, KRT32, WFDC1, ASPN, POLDIP2, GPR137B, DLST, ADCY5, ANGPT2, LAPTM4B, SLC2A10, SLC25A29, MMD2, SGMS1, SND1, AP3S1, PATJ, SLC35A1, WDR27, REG4, NDUFS1,
MTO1, DTWD2, NDUFA10, ENAM, APEX1, CCDC88C, TNRC6C, ATP6V1G1, SLC7A2, RPS4X, HSPA9, BAG1, CLMN, MEGF9, STT3B, SPOP, TSPAN1, GUCY1A2, CAST, LPL, TRIM36, OR6K2, CLPX, OTULINL, EMB,
STX7, C1QTNF12, BPTF, ABCC2, H3-3A, TRIP6, PPA1, TMEM45A, LSM11, RHBG, MCOLN1, SLC17A8, VIRMA, TAC3, CHRNA3, KCNJ11, EHF, MYO1H, PRODH, MRPS23, OTOP3, TMEM87B, ENPP3, OSBPL2, EBAG9,
CPT2, PDE4B, RNF149, WDR26, DBX2, ANGPTL3, RPLP2, PKIA, ZNF672, ZNF592, PHIP, APBB3, UVRAG, KIF3A, VPS18, OXR1, POLR2H, HDX, SNX5, PIGS, IL13RA1, ATXN1, MRPS35, OVGP1, DRD1,
MTMR4, ALKBH2, UTP18, KLHDC2, VEGFA, LCMT2, NFX1, S100A16, SNAP23, CASP6, PCDHA8, ISG20L2, SLC39A9, OR2D3, IER5L, KRTAP19-6, NIPSNAP1, CNOT6, RPL4, PMPCB, PDE4D, ABTB3, NME2P1, RAB25, SLC44A2,
ZNF710, RPS3A, IQCF2, RNF19A, HTR2A, SLC41A2, LPGAT1, VPS45, SIRT3, SPEF2, BDP1, RRP15, NPM1, HS6ST3, DSCR8, PAX9, MKNK2, SCAMP3, GPR52, TRGV3, TAS2R9, SEPTIN9, EPHA4, ARHGEF12, PTRH1,
DYNC2LI1, TMCO1, EFNA5, DDX5, TGDS, ZKSCAN1, ABCC12, DRC8, AZIN1, FFAR2, OR8B8, TC2N, SNX16, NAP1L2, GCC2, S100A7, AGR2, ACAA2, PACRG, PEX11A, MUC1, XBP1, TNFSF15, LMO7, TRAM1L1,
DNAAF11, DEFB1, UBR5, SENP6, UQCRH, AKAP1, LRRC41, PRMT6, FGD5, SPAG1, TMEM174, MKS1, TNFSF10, CEACAM8, FHIT, TEKT3, MRPL15, MESP1, OR1S1, SH3YL1, GSTO2, CHRNA5, DNAJB9, WDR89, OXA1L,
EIF3H, RHOH, ZBTB7B, SERINC3, RPS19, PARS2, ARG1, MARCHF7, GALNT17, ST6GALNAC4, RPL36A, ELL2, SLC67A1, UBL4B, CEP350, GRB7, TAF1A, ZNF790, KIF5C, PYGO2, SLC35F5, LMBR1, ATP1B1, DDX55, OR10H3,
ARCN1, NECTIN4, RPL5, GPD1L, OR6Y1, RPL7, TNFSF13B, ZNF217, LARS1, HNRNPA0, RBM45, GRK4, BNIP1, EIF3M, RGS22, ESCO1, RPS16, NUFIP2, CLK2P1, RAP2C, MCCC2, HMGB3, GATM, LRRN3, BET1L,
PLCB1, MBD2, VCPIP1, VAV1, CYP20A1, ING1, GNGT2, YIPF6, MRPS9, ELOVL1, CYP2J2, CDC42BPB, RMND5B, PXMP4, SEC63, RSPH3, SPAST, DIO2, POLI, ALCAM, NARS1, OCIAD1, PCYOX1L, MED13, JPH1,
ZNF41, CCNB1IP1, H2BC8, FIBCD1, ARNT, INHBB, TTC17, LUC7L, RRH, ZMIZ1, RGS11, BDKRB1, SLC25A6, ZNF675, SEC14L3, NDUFB5, RNF139, UQCRC2, SEC16A, RAB11FIP4, TRIM14, BRD8, GNPNAT1, ART1, TMED3,
AR, KCNK5, KDR, SBSN, PPA2, MTX2, RPL41, MTMR10, RPP25, ARNT2, FAM110A, CDC40, OR10A6, TMEM161B, PRM3, CBLL1, PLA2G12A, NOC4L, NBPF10, UBE2W, TENT5C, RS1, RASA1, ATG12, SKIL,
OAS1, SLC15A4, RPL35A, ABHD14B, TM9SF3, SMPD2, MOGAT2, CYP1A1, PDCD2L, GLYAT, UAP1, S100A7A, ZFP36, ZNF44, GPR160, WDR73, IFT74, GRAMD1A, TXNL1, DPM1, SCN7A, CPNE3, IGBP1, ZHX2, LGALS8,
ERN1, TNFAIP1, ZMYM4, ENTPD7, MMAA, IFIT1, GAB1, DTNA, CXXC4, TM9SF2, SYDE2, MED17, SOX11, IER3IP1, CCNT2, POLG2, LTBR, TCL1A, PRKAR1A, ZNF74, HSP90AB1, ATG9B, DPH5, KERA, IFI6,
PTPRE, RPL8, FANCF, TRIM25, RNF44, UTRN, SLU7, AASDHPPT, PRUNE1, HEXB, ALDH3B2, AIF1, NCOA2, CTDSP1, TM7SF2, GKN2, ZSWIM1, PIGB, SYPL1, NDUFS7, FCHO1, KIAA1143, ZNF622, MINDY1, ABI1,
TDRKH, CHML, ARHGAP30, ENAH, CDKN1B, TSC2, LSAMP, TOP1, DLAT, HDHD2, COG5, ABCB8, CD2AP, MMP15, RANBP17, EIF4E3, FAM8A1, DSC2, SIDT2, MAP3K5, ZSCAN2, MGP, ZNF561, PAPSS2, SCNM1,
SLC9A2, DNAJA4, MPZL3, BNIPL, UBAP2L, CREB3L4, MON1A, DICER1, P2RY2, ERAL1, EPB41L5, VDAC1, RPAP2, TIGD4, MINDY2, PRKAG1, ENY2, RPL29, IQCK, ARHGAP24, RPL14, YARS2, KDELR3, TAS2R13, TBCA,
NDUFS4, MCAT, GRM3, LPP, ZNF165, OR6M1, HEBP2, MCEE, ZFYVE19, RFFL, DDX20, PDCD2, RBM6, RBM34, HEBP1, THRAP3, ST14, ZNF248, SYNGR2, TIMM17A, FRAT2, PTEN, EIF4B, PPP2R5A, CCT3,
SLC40A1, TAL2, CALR3, FAM117A, MIPEP, ALDH6A1, KLC3, AFMID, GNL3, ZNF695, UBE2O, HDLBP, PARP8, NSMCE2, CHGA, VAMP5, UQCRB, MFSD11, DNAAF4, TMEM106B, BCDIN3D, NDUFA5, RBM22, ABCA1, ACAT1,
GRHL1, ICA1, PDSS1, RGN, PHF14, MEST, GSTA4, BPESC1, LYRM1, SYT7, METRN, RPL18, ANKRD17, PTP4A1, CHMP4C, MARCHF6, GOLM1, RPS8, ST6GAL1, CMBL, TAS2R3, REEP5, LRATD2, MRPS28, ALDH1A2,
DYM, DUSP5, RLF, ST6GALNAC2, MAGEH1, DUSP16, MAB21L2, RPL7A, DHX58, DCUN1D4, TTC9, MYC, RGS18, MGST2, PARP15, CACNG2, NBPF14, MLLT3, TRIM24, GLMN, PSKH2, LYPLA1, RAB24, EIF5B, NCOA4,
NDRG1, ANXA9, RHOB, SMARCAD1, ERBB3, HINT3, ZSCAN16, CYP1B1, HESX1, NMUR2, ARHGDIB, ABCG1, ZBED5, ATXN7, TRUB2, PLPP2

Low expression (2452):
SIGLEC8 CAMK2N2 NFATC2IP GNB1 NMT1 FAABTP SPACA5B PSMD3 POLQ OTX2 NDP TSEN34 EXOSC6 LILRB1 TMEM60 SMG6 TCF19 OR51D1 SIAH2 PSMC3IP LHFPL5 CENPT OR5D14 ZNF154 CGB3
VAC14 ZPLD1 RNASE11 WASHC3 TTLL10 FAM124B IGHA1 KRTAP13-4 SLC35A5 TRIM28 RAB23 SPATA21 EEFSEC LY6H RFWD3 GPR68 DYNLRB1 OR52B2 AMOTL2 DLEU7 SH2D3C TRAPPC1 RIMBP2 AMFR SHKBP1
PALLD BEST1 EPN1 ALKBH5 IFITM5 B4GALT4 GPR84 GLIS2 ST8SIA5 TSC22D2 GSTA5 LIME1 ITGAE ACAD9 COMMD2 ARL2BP CMTM2 FTO XPNPEP2 IQCB1 CSPG4 BCAR1 LYPD5 CLEC5A TFEB
PRM2 CHRNB1 NPPB AURKC ASTE1 NPPC GRN DPPA5 LYG1 SMYD4 HPS3 DEF8 THAP11 EHHADH BAZ1B PAEP ZCCHC17 TACC3 SEMA4F ANKFY1 CALCA CDV3 WDR76 PTGDR SPRED3
POLR2A SHD DBF4B OTX1 FOXD1 CHST4 RDH5 LIMD2 TLCD3B INS ACOT2 KRTAP4-4 DVL2 PHF13 DMP1 RAB43 LTA CD1B CPAP ZSWIM6 CC2D1A CENPK GJB4 TPSAB1 SPINK4
DCD ART4 PIK3R4 SAP30 CNTFR SEC61A1 OR56A3 OR6C76 MBOAT4 SLC17A1 EXTL3 ZNF772 UPK3B OR4X1 IQSEC2 TMUB2 BCL7B CYP2C18 NFE2L1 KATNB1 FCRL1 STOML3 MC3R HOMER1 TMLHE
LLGL1 CNTROB TMEM107 NSD2 KLHL7 FANCA SH3BGRL3 KRTAP10-7 EPOR LCE1A CDKN2C CEACAM21 CORT FLACC1 YWHAG RXFP4 ZBTB38 SLC16A8 DEFB108B PRKD3 NT5M RFC2 DYDC2 SMIM43 MATN4
E2F7 HTR3C BEGAIN TMEM11 SHCBP1 ACR IKBKG OR8B4 GPR146 ST8SIA2 KIF25 CHRM3 DHDH SIRPG TGM5 MTRF1 SCNN1D TOPBP1 STAT3 CKAP2 MYL6B SLBP PDE6G AURKB PLAC9
RHOXF1 RABL3 CEACAM16 ARID3C RPA1 RNF7 PLXNA1 OR10G4 MCM2 TSSK3 MYH4 GTF2E1 FGF17 CCHCR1 NCR2 SCGB3A1 MT1G MRTFA ACOT1 LCE1B COX11 STARD13 RAB7A FXR2 RNASE13
OAZ2 SPEF1 KLHL21 RHD NOBOX RIPOR1 XKR8 CHMP1A NUP93 SMARCD1 MXRA8 LILRB5 CCM2 PLPP7 MAGEA4 FCER1A IGLV2-18 SPIN4 TMEM86B DEFA3 CRIPTO MYRIP KATNAL1 OR51J1 OR2T8
KRIT1 TMEM42 OR52A4P HAO1 PSG1 CGB1 SRI C1QTNF1 FLCN FCRL2 ARMC8 EYA3 NPL ZNF550 CENPM CAPZA3 TAF1C NUDT21 ARTN KRTAP3-3 RPA2 VPS4A PHF1 CARHSP1 KPNA1
MAD2L2 FOXM1 SYPL2 GRIN3A NPHS2 OLAH GPRASP3 SOBP ARPC5 RCBTB2 ACTN3 THAP3 CDCA3 HOXA1 SLC35F4 GINS3 PHTF1 CYP2F1 KRTAP12-4 PRB3 OR51E1 SAA4 VCX3B MT4 SFRP2
LCE2D OR1G1 MYO9B IFT80 MEGF8 LIPF SPON2 FCN3 RSPO4 MLANA PRND IGLV4-69 CDK6 DIRC1 CBX1 MBD4 KRTAP9-3 FOXB1 CRYGD PLOD2 SPRR2D SOAT1 TBC1D21 GPSM3 SYNGR4
SVOP PLEKHG2 SYT8 OR2F1 LRRC4B HCFC1 LRRC32 CCND3 CTRL BET1 SERPINB12 LRRC8C CCDC33 DACH2 FLT3LG DHDDS WFIKKN1 ABCA10 TAS2R42 H2AZ2 RASA2 RAPGEF1 NPHP4 TRIM64 B3GAT2
RHBDD2 B9D1 TGFBR3 NBR2 TTYH1 NCF4 PHTF2 LRRC30 HOXD9 STMN1 ZNF175 PLOD1 LHB ST3GAL3 CIC SPG7 DAB1 NPLOC4 TDRD10 RBBP8 FGD1 WDR1 GALNT9 SIGLEC6 INPP5E
LRRC38 PDS5B HLA-DQA1 DPPA4 PBX3 HAMP DHX8 MLX SLC25A11 GRIN1 TSPYL6 NANOS2 RGS8 MFHAS1 OR8A1 LRRC24 CPNE2 ASB16 P2RY8 LILRA2 DNAJC13 GATA5 PFN2 DGKB KLK7
STAG1 GATAD1 NPAS1 TFE3 IL10RA CDC6 CHST14 OR52B4 CSAG1 YPEL4 TXNRD3 C1QL3 CYP26B1 ATG3 SH2B3 DGUOK TPSD1 AGBL5 SSU72 RPA3 APOA4 KRTAP10-2 RYK PCOLCE GLIS1
PRL RTL9 GRK1 ARPC4 NUTF2 PRPF8 NEFH DHODH GPR152 ACD DUSP14 PAPLN PIP4K2B FEZF1 GNRHR OR4F6 TMEM106A OR2B11 IGLV2-23 FAM9C POLR2C BCORL1 FBXO7 KRTAP10-11 MMP1
NUDT1 OR4M2 POLD1 RBM17 PHLDB1 TFAP2E CLEC6A KRTAP4-2 LILRA1 ZDHHC23 OR4F17 ZXDC LIMS2 PRSS2 CA11 KPNB1 NKX2-1 LRPAP1 LBX1 ST3GAL2 KIAA1586 CYP2E1 CAPZB RNF145 CACNG7

Gene set: HCC2218
disease: primary ductal carcinoma (Cell Line Ontology, CLO_0003652)
